Structure: lower jaw tooth dental papilla
Species: Mus musculus
Database: Alliance of Genome Resources curated wild-type expression
Identifier: EMAPA:32863
Parent terms: is a dental papilla; part of lower jaw tooth mesenchyme
Child terms with annotated genes: lower jaw incisor dental papilla (54); lower jaw molar dental papilla (83)
Aspect: anatomical structure

Genes expressed here (3):
- Dlx2 (distal-less homeobox 2): (TS23, immunohistochemistry) PMID:7554927
- Casp12 (caspase 12): (TS23, immunohistochemistry) PMID:33178702
- Prph (peripherin): (TS26, immunohistochemistry) PMID:15604101

Further genes annotated to more specific terms (111):
Acp5, Aldh1a1, Axin2, Bcl11b, Bmp4, Bmpr2, Brd9, Bsg, Casp3, Cdc50b, Cpne7, Crabp1, Crabp2, Creb3l1, Ctnnb1, Dab1, Dact1, Dact3, Dkk1, Dkk2, Dkk3, Dlx4, Dlx5, Dlx6, Dmp1,
Dnaja1, Dspp, Egfr, Egr1, Eif3i, Enpp2, Epas1, Erbb2, Fam20c, Fgf10, Fgf3, Gapdh, Gli1, Hand2, Hey1, Hey2, Hif1a, Hsp90aa1, Hspa8, Ibsp, Inhba, Itga4, Kdr, Klf4, Lef1,
Lhx8, Lrp4, Map1lc3a, Mdk, Mir143, Mir145a, Mir875, Mki67, Msx1, Msx2, mt-Atp6, Notch1, Ntn3, Nucleolin, Pax9, Pcdhga12, Pcna, Pdgfa, Pdgfb, Pdgfra, Pdgfrb, Pdlim7, Pgk1, Pianp, Prkar1a,
Prnp, Prrx2, Ptch1, Rab23, Rbp1, Reln, Rpl21, Runx2, Sack1h, Satb2, Sdc1, Sema3a, Set, Slc26a2, Smoc2, Sost, Spry4, Tcf7, Tgfb2, Timp1, Timp2, Tjp1, Tmsb10, Tor1aip2, Traf1,
Traf4, Traf6, Tuft1, Wnt10a, Wnt11, Wnt4, Wnt5a, Wnt5b, Wnt6, Xbp1, Zfp354c
